# intracellular copper ion homeostasis

Organism: Nakaseomyces glabratus CBS 138
Source: Gene Ontology annotations
Aspect: biological process
Evidence codes: IEA electronic annotation; IMP mutant phenotype

A homeostatic process involved in the maintenance of a steady state level of copper ions within a cell.

Genes annotated directly (4):
- AMT1: acts upstream of or within, IMP PMID:8370529
- CAGL0B04367g: acts upstream of or within, IEA
- CAGL0I04796g: acts upstream of or within, IEA
- LYS7: acts upstream of or within, IEA

Identifier: GO:0006878
Synonyms: cellular copper ion homeostasis
Parent terms: is a intracellular monoatomic cation homeostasis; is a copper ion homeostasis
